Regulator: U2AF1 (U2 small nuclear RNA auxiliary factor 1)
Species: Homo sapiens
Database: RegNetwork

Targets (1):
- CXCL8 (C-X-C motif chemokine ligand 8)
